alpha-amylase activity (GO:0004556)
Homo sapiens, miEAA, GO Annotations indirect mature

microRNAs (1):
hsa-miR-335-5p
